negative regulation of lymphangiogenesis (GO:1901491)
Mus musculus, miEAA, GO Annotations indirect mature

microRNAs (7):
- mmu-miR-1188-5p
- mmu-miR-1903
- mmu-miR-1970
- mmu-miR-214-3p
- mmu-miR-324-5p
- mmu-miR-599
- mmu-miR-761
